# Central nervous system lymphoma primary

Organism: Homo sapiens
Source: Enrichr library Rare Diseases GeneRIF Gene Lists
Set type: genes associated with a disease
Resource: https://www.ncbi.nlm.nih.gov/gene/about-generif

Genes (87):
PRKCE, RASGRF1, DHFR, TAC1, LTF, CD68, CDKN1B, IL4, TCN2, TNFRSF17, MT1A, IL10, STAT3, HRK, PRDM1, MET, TYMS, EDNRB, MYC, PTPN6, PTEN, HAVCR1, FGFR1, NFKBIE, IL10RA,
SLC19A1, FOXP3, MERTK, MMP9, MGMT, CXCL12, PDGFA, MIR127, FOXP1, IL6, BCL2, CD44, MT2A, CARD11, BRAF, CBS, PDGFRA, CCL2, IL13, PARP1, RNU2-1, CCND3, IL4R, CSF2, CXCL8,
IDO1, BCL6, CDKN2A, STAT6, PECAM1, CD79B, PTGS2, EIF4E, CDH11, IGH, BIRC5, CARD9, HDGF, MTHFR, SPP1, TP53, CD79A, DTX3L, MTR, TNFAIP3, MYD88, TBL1XR1, CHI3L1, LRP2, CXCL13,
CD274, CCL5, IL15, TERT, EZH2, SLC2A1, ITGA10, ALK, JAK2, MIR17, CDH5, VEGFA
